# apical part of cell

Organism: Caenorhabditis elegans
Source: Gene Ontology annotations
Aspect: cellular component
Evidence codes: IBA biological aspect of ancestor; IDA direct assay

The region of a polarized cell that forms a tip or is distal to a base. For example, in a polarized epithelial cell, the apical region has an exposed surface and lies opposite to the basal lamina that separates the epithelium from other tissue.

Genes annotated directly (13):
- crb-1 (uncharacterized protein): located in, IDA PMID:14729475
- dyn-1 (Dynamin): located in, IDA PMID:20016007; IDA PMID:9802908
- erm-1 (Moesin/ezrin/radixin homolog 1): is active in, IBA | located in, IDA PMID:21926990
- lec-10 (Galectin): located in, IDA PMID:21115491
- let-4 (Leucine-rich repeat-containing protein let-4): located in, IDA PMID:22278925
- lys-1 (Lysozyme-like protein 1): located in, IDA PMID:12176330
- maa-1 (ACB domain-containing protein): located in, IDA PMID:16870706
- nfm-1 (FERM domain-containing protein): is active in, IBA
- osm-11 (Notch ligand osm-11): located in, IDA PMID:18700817
- par-3 (PDZ domain-containing protein;Partitioning defective protein 3): located in, IDA PMID:11807031
- snf-12 (Sodium-dependent transporter snf-12): located in, IDA PMID:21575913
- sta-2 (Signal transducer and activator of transcription b): located in, IDA PMID:21575913
- vha-6 (V-type proton ATPase 116 kDa subunit a 3): located in, IDA PMID:11441002

Further genes annotated to more specific terms (103):
aat-6, aex-6, aff-1, ajm-1, amn-1, aqp-4, arf-6, asp-1, B0303.11, bli-3, catp-5, cav-2, ccm-3, chc-1, che-14, chs-1, chs-2, clec-78, cnt-1, csq-1, cutl-20, cutl-24, cutl-26, cutl-29, dcar-1,
dlg-1, doxa-1, duox-2, egg-6, egl-26, exc-4, exl-1, F10E7.9, gck-1, gpa-12, grl-7, hmit-1.1, hmit-1.2, hmit-1.3, ifb-1, kcc-1, kcc-2, kcc-3, kri-1, let-23, let-653, lin-12, lnkn-1, lpd-3, lrp-1,
mtm-1, mtm-6, mtm-9, myrf-1, myrf-2, nekl-3, nhx-2, nkcc-1, noca-1, nrfl-1, orai-1, pan-1, pat-12, pept-1, pept-2, pept-3, pgp-1, pgp-14, pgp-3, pkc-3, prmn-1, ptc-3, ptr-18, pxf-1, rab-11.1,
rab-8, rhr-2, sgk-1, sid-2, sma-1, smf-1, smf-2, smf-3, snap-29, spv-1, sulp-4, sulp-5, T04B8.5, tat-1, toc-1, toca-1, trx-3, tsp-14, ttm-1, vang-1, vha-17, vha-20, vha-5, vha-8, vps-33.1,
wts-1, Y46G5A.29, ZK563.2

Identifier: GO:0045177
Synonyms: apical region of cell
Parent terms: is a cellular anatomical structure
Child terms with annotated genes: brush border (1); apical plasma membrane (108)
